Organism: Homo sapiens
Source: Harmonizome dataset ENCODE Transcription Factor Targets (part 1 of 4)
Set type: transcription factor
Association: target gene-transcription factor associations by binding of transcription factor near transcription start site of gene
Measurement: transcription factor DNA-binding by ChIP-seq

Genes (10915):
A2ML1, A4GALT, AAAS, AACS, AADACL3, AADACL4, AADAT, AAGAB, AAK1, AAMDC, AAMP, AANAT, AAR2, AARS1, AARS2, AARSD1, AASDH, AASDHPPT, AATF, ABCA1, ABCA11P, ABCA15P, ABCA17P, ABCA2, ABCA3,
ABCA5, ABCA7, ABCA8, ABCB10, ABCB6, ABCB7, ABCB8, ABCB9, ABCC1, ABCC10, ABCC13, ABCC2, ABCC3, ABCC4, ABCC5, ABCC8, ABCD1, ABCD2, ABCD3, ABCD4, ABCE1, ABCF2, ABCF3, ABCG1, ABCG2,
ABCG4, ABHD1, ABHD10, ABHD11, ABHD12, ABHD12B, ABHD13, ABHD14A, ABHD14A-ACY1, ABHD14B, ABHD15, ABHD16B, ABHD17A, ABHD17B, ABHD17C, ABHD18, ABHD2, ABHD3, ABHD4, ABHD5, ABHD6, ABHD8, ABI1, ABI2, ABITRAM,
ABL1, ABL2, ABLIM2, ABLIM3, ABO, ABR, ABRA, ABRACL, ABRAXAS1, ABRAXAS2, ABT1, ABTB1, ABTB2, ABTB3, ACAA1, ACAA2, ACACA, ACAD10, ACAD11, ACAD8, ACAD9, ACADM, ACADS, ACADSB, ACADVL,
ACAN, ACAP1, ACAP2, ACAP3, ACAT1, ACAT2, ACBD3, ACBD4, ACBD5, ACBD6, ACBD7, ACCS, ACD, ACE, ACE2, ACER2, ACER3, ACHE, ACIN1, ACKR2, ACKR3, ACLY, ACO1, ACO2, ACOT12,
ACOT13, ACOT7, ACOT8, ACOT9, ACOX1, ACOX3, ACOXL, ACP1, ACP2, ACP4, ACP5, ACP6, ACP7, ACR, ACRBP, ACSBG2, ACSF2, ACSF3, ACSL1, ACSL3, ACSL4, ACSL6, ACSM1, ACSM3, ACSM4,
ACSS1, ACSS2, ACSS3, ACTA2, ACTB, ACTBL2, ACTC1, ACTG1, ACTL10, ACTL6A, ACTL6B, ACTL7A, ACTMAP, ACTN1, ACTN3, ACTN4, ACTR10, ACTR1A, ACTR1B, ACTR2, ACTR3, ACTR3B, ACTR3C, ACTR5, ACTR6,
ACTR8, ACTRT3, ACVR1, ACVR1B, ACVR1C, ACVR2A, ACVR2B, ACVRL1, ACY1, ACY3, ACYP1, ACYP2, ADA, ADAD2, ADAM10, ADAM11, ADAM12, ADAM15, ADAM17, ADAM18, ADAM19, ADAM22, ADAM23, ADAM33, ADAM7,
ADAM8, ADAM9, ADAMTS1, ADAMTS10, ADAMTS12, ADAMTS13, ADAMTS14, ADAMTS15, ADAMTS16, ADAMTS17, ADAMTS18, ADAMTS19, ADAMTS2, ADAMTS20, ADAMTS3, ADAMTS4, ADAMTS5, ADAMTS6, ADAMTS7, ADAMTS9, ADAMTS9-AS2, ADAMTSL1, ADAMTSL3, ADAMTSL4, ADAMTSL5,
ADAP2, ADAR, ADARB1, ADARB2, ADARB2-AS1, ADAT1, ADAT2, ADAT3, ADCK1, ADCK2, ADCK5, ADCY1, ADCY10, ADCY2, ADCY3, ADCY5, ADCY6, ADCY8, ADCYAP1, ADCYAP1R1, ADD1, ADD2, ADD3, ADGB, ADGRA2,
ADGRA3, ADGRB2, ADGRB3, ADGRD1, ADGRD2, ADGRE1, ADGRE2, ADGRE5, ADGRF1, ADGRF2P, ADGRF3, ADGRF4, ADGRG2, ADGRG3, ADGRG5, ADGRG6, ADGRL1, ADGRL2, ADGRV1, ADH1A, ADH1B, ADH5, ADH6, ADHFE1, ADI1,
ADIG, ADIPOQ, ADIPOR1, ADIPOR2, ADIRF, ADISSP, ADK, ADM, ADM2, ADM5, ADNP, ADNP2, ADO, ADORA1, ADORA2A-AS1, ADORA2B, ADPGK, ADPRH, ADPRM, ADPRS, ADRA1A, ADRA1D, ADRA2B, ADRB1, ADRB2,
ADRM1, ADSL, ADSS1, ADSS2, ADTRP, AEBP1, AEBP2, AEN, AFAP1, AFAP1-AS1, AFAP1L1, AFAP1L2, AFDN, AFDN-DT, AFF1, AFF3, AFF4, AFG1L, AFG3L1P, AFG3L2, AFMID, AFTPH, AGA, AGAP1, AGAP11,
AGAP3, AGBL1, AGBL2, AGBL3, AGBL4, AGBL5, AGER, AGFG1, AGFG2, AGGF1, AGK, AGL, AGMAT, AGO1, AGO2, AGO3, AGO4, AGPAT1, AGPAT2, AGPAT3, AGPAT4, AGPAT4-IT1, AGPAT5, AGPS, AGR3,
AGRN, AGT, AGTPBP1, AGTRAP, AHCTF1, AHCY, AHCYL1, AHCYL2, AHDC1, AHI1, AHI1-DT, AHNAK, AHNAK2, AHR, AHSA1, AHSA2P, AHSG, AHSP, AIDA, AIFM1, AIFM2, AIG1, AIMP1, AIMP2, AIP,
AIRE, AIRIM, AJAP1, AJM1, AJUBA, AK1, AK2, AK3, AK4, AK5, AK7, AK8, AK9, AKAIN1, AKAP1, AKAP10, AKAP11, AKAP12, AKAP14, AKAP17A, AKAP5, AKAP7, AKAP8, AKAP8L, AKAP9,
AKIP1, AKIRIN1, AKIRIN2, AKNA, AKNAD1, AKR1A1, AKR1B1, AKR1B10, AKR1B15, AKR1C1, AKR1C2, AKR1C6P, AKR1D1, AKR1E2, AKR7A2, AKR7A3, AKT1, AKT1S1, AKT2, AKTIP, ALAD, ALAS1, ALAS2, ALB, ALCAM,
ALDH16A1, ALDH18A1, ALDH1A2, ALDH1A3, ALDH1B1, ALDH1L1, ALDH1L2, ALDH2, ALDH3A2, ALDH3B1, ALDH4A1, ALDH5A1, ALDH6A1, ALDH7A1, ALDH8A1, ALDH9A1, ALDOA, ALDOB, ALDOC, ALG1, ALG10, ALG10B, ALG11, ALG12, ALG13,
ALG14, ALG2, ALG3, ALG5, ALG6, ALG8, ALG9, ALK, ALKAL1, ALKAL2, ALKBH1, ALKBH2, ALKBH3, ALKBH4, ALKBH5, ALKBH6, ALKBH7, ALKBH8, ALMS1, ALOX12, ALOX12P2, ALOX15, ALOX15B, ALOX15P1, ALOX5,
ALOXE3, ALPK3, ALPL, ALS2, ALS2CL, ALX1, ALX3, ALX4, ALYREF, AMACR, AMBRA1, AMD1, AMDHD1, AMDHD2, AMELX, AMER1, AMER2, AMER3, AMFR, AMHR2, AMIGO1, AMIGO2, AMIGO3, AMMECR1L, AMN,
AMN1, AMOT, AMOTL1, AMOTL2, AMPD1, AMPD2, AMT, AMZ2, AMZ2P1, ANAPC1, ANAPC10, ANAPC11, ANAPC13, ANAPC15, ANAPC16, ANAPC2, ANAPC4, ANAPC5, ANAPC7, ANG, ANGEL1, ANGEL2, ANGPT1, ANGPT2, ANGPTL2,
ANGPTL4, ANGPTL5, ANGPTL8, ANK1, ANK2, ANK3, ANKAR, ANKDD1A, ANKEF1, ANKFN1, ANKFY1, ANKH, ANKHD1, ANKHD1-EIF4EBP3, ANKIB1, ANKLE1, ANKLE2, ANKMY2, ANKRA2, ANKRD1, ANKRD10, ANKRD11, ANKRD12, ANKRD13A, ANKRD13B,
ANKRD13C, ANKRD13C-DT, ANKRD13D, ANKRD16, ANKRD17, ANKRD18A, ANKRD18B, ANKRD18DP, ANKRD20A11P, ANKRD24, ANKRD26, ANKRD26P1, ANKRD27, ANKRD28, ANKRD29, ANKRD30BL, ANKRD31, ANKRD33, ANKRD33B, ANKRD34A, ANKRD34C, ANKRD35, ANKRD36, ANKRD36B, ANKRD36BP1,
ANKRD37, ANKRD39, ANKRD40, ANKRD40CL, ANKRD42, ANKRD44, ANKRD45, ANKRD46, ANKRD49, ANKRD50, ANKRD52, ANKRD53, ANKRD54, ANKRD6, ANKRD62P1-PARP4P3, ANKRD63, ANKRD65, ANKRD9, ANKS1A, ANKS1B, ANKS3, ANKS4B, ANKZF1, ANLN, ANO10,
ANO2, ANO3, ANO5, ANO6, ANO8, ANO9, ANOS1, ANP32A, ANP32A-IT1, ANP32B, ANP32E, ANPEP, ANTKMT, ANTXR1, ANTXR2, ANTXRL, ANXA1, ANXA11, ANXA2, ANXA2R, ANXA3, ANXA4, ANXA5, ANXA6, ANXA7,
ANXA9, AOC2, AOC3, AOPEP, AOX1, AOX2P, AP1AR, AP1B1, AP1G1, AP1G2, AP1M1, AP1M2, AP1S1, AP1S2, AP1S3, AP2A1, AP2A2, AP2B1, AP2M1, AP2S1, AP3B1, AP3B2, AP3D1, AP3M1, AP3M2,
AP3S1, AP3S2, AP4B1, AP4E1, AP4M1, AP4S1, AP5M1, AP5S1, AP5Z1, APAF1, APBA1, APBA2, APBA3, APBB1, APBB1IP, APBB2, APBB3, APC, APC2, APCDD1L, APEH, APEX1, APEX2, APH1A, APH1B,
API5, APIP, APLF, APLN, APLNR, APLP1, APLP2, APMAP, APOA1, APOA4, APOA5, APOB, APOBEC2, APOBEC3B, APOBEC3C, APOBEC3D, APOBEC3F, APOBEC3H, APOBEC4, APOBR, APOC1, APOC1P1, APOC4, APOC4-APOC2, APOE,
APOL1, APOL2, APOL4, APOL6, APOLD1, APOM, APOO, APOOL, APP, APPBP2, APPL1, APPL2, APRT, APTX, AQP1, AQP10, AQP11, AQP2, AQP3, AQP4, AQP5, AQP6, AQP7, AQP8, AQR,
AR, ARAF, ARAP1, ARAP3, ARB2A, ARB2BP, ARC, ARCN1, AREL1, ARF1, ARF3, ARF4, ARF5, ARF6, ARFGAP1, ARFGAP2, ARFGAP3, ARFGEF1, ARFGEF2, ARFGEF3, ARFIP1, ARFIP2, ARFRP1, ARG2, ARGFXP2,
ARGLU1, ARHGAP1, ARHGAP10, ARHGAP11A, ARHGAP11B, ARHGAP12, ARHGAP17, ARHGAP18, ARHGAP19, ARHGAP19-SLIT1, ARHGAP20, ARHGAP21, ARHGAP22, ARHGAP23, ARHGAP24, ARHGAP26, ARHGAP27, ARHGAP27P1, ARHGAP28, ARHGAP29, ARHGAP31, ARHGAP33, ARHGAP36, ARHGAP4, ARHGAP40,
ARHGAP42, ARHGAP44, ARHGAP45, ARHGAP5, ARHGAP5-AS1, ARHGAP6, ARHGAP8, ARHGAP9, ARHGDIA, ARHGDIB, ARHGEF1, ARHGEF10, ARHGEF10L, ARHGEF11, ARHGEF12, ARHGEF15, ARHGEF16, ARHGEF17, ARHGEF18, ARHGEF19, ARHGEF2, ARHGEF25, ARHGEF26, ARHGEF26-AS1, ARHGEF3,
ARHGEF37, ARHGEF38, ARHGEF39, ARHGEF40, ARHGEF6, ARHGEF7, ARHGEF9, ARID1A, ARID1B, ARID2, ARID3A, ARID3B, ARID4A, ARID4B, ARID5A, ARID5B, ARIH1, ARIH2, ARIH2OS, ARK2N, ARL1, ARL10, ARL11, ARL13B, ARL14EP,
ARL15, ARL16, ARL2, ARL2-SNX15, ARL2BP, ARL3, ARL4A, ARL4C, ARL4D, ARL5A, ARL5B, ARL5C, ARL6, ARL6IP1, ARL6IP4, ARL6IP5, ARL6IP6, ARL8A, ARL8B, ARL9, ARMC1, ARMC10, ARMC2, ARMC3, ARMC5,
ARMC6, ARMC7, ARMC8, ARMC9, ARMCX1, ARMCX2, ARMCX3, ARMCX4, ARMCX5, ARMCX5-GPRASP2, ARMCX6, ARMH1, ARMH3, ARMH4, ARNT, ARNT2, ARPC1A, ARPC1B, ARPC2, ARPC3, ARPC4, ARPC4-TTLL3, ARPC5, ARPC5L, ARPIN,
ARPIN-AP3S2, ARPP19, ARR3, ARRB1, ARRB2, ARRDC1, ARRDC1-AS1, ARRDC2, ARRDC3, ARRDC4, ARSA, ARSB, ARSD, ARSI, ARSJ, ARSK, ART1, ART3, ART5, ARTN, ARV1, ARVCF, ARX, AS3MT, ASAH1,
ASAH2, ASAH2B, ASAP1-IT1, ASAP2, ASAP3, ASB1, ASB10, ASB12, ASB13, ASB16, ASB16-AS1, ASB3, ASB6, ASB7, ASB8, ASB9, ASB9P1, ASCC1, ASCC2, ASCC3, ASCL1, ASCL2, ASCL3, ASCL4, ASF1A,
ASF1B, ASGR1, ASH1L, ASH2L, ASIC1, ASIC2, ASIC3, ASIC4, ASL, ASNS, ASNSD1, ASPH, ASPHD1, ASPHD2, ASPM, ASPN, ASPNAT, ASPRV1, ASPSCR1, ASRGL1, ASS1, ASTE1, ASTN1, ASTN2, ASXL1,
ASXL2, ASXL3, ATAD1, ATAD2, ATAD2B, ATAD3A, ATAD3B, ATAD5, ATCAY, ATE1, ATF1, ATF2, ATF3, ATF4, ATF5, ATF6, ATF6B, ATF7, ATF7IP2, ATG10, ATG101, ATG12, ATG13, ATG14, ATG16L1,
ATG16L2, ATG2A, ATG2B, ATG3, ATG4A, ATG4B, ATG4C, ATG4D, ATG5, ATG7, ATG9A, ATIC, ATL1, ATL2, ATL3, ATM, ATMIN, ATN1, ATOH1, ATOH7, ATOSA, ATOSB, ATOX1, ATP10A, ATP10D,
ATP11A, ATP11B, ATP13A1, ATP13A2, ATP13A4, ATP1A1, ATP1A1-AS1, ATP1A2, ATP1A3, ATP1B1, ATP1B2, ATP1B3, ATP2A1, ATP2A2, ATP2A3, ATP2B1, ATP2B2, ATP2B3, ATP2B4, ATP2C1, ATP2C2, ATP5F1A, ATP5F1B, ATP5F1C, ATP5F1D,
ATP5F1E, ATP5IF1, ATP5MC1, ATP5MC2, ATP5MC3, ATP5ME, ATP5MF, ATP5MF-PTCD1, ATP5MG, ATP5MJ, ATP5PB, ATP5PD, ATP5PF, ATP5PO, ATP6AP1, ATP6AP2, ATP6V0A1, ATP6V0A2, ATP6V0B, ATP6V0C, ATP6V0CP3, ATP6V0D1, ATP6V0E1, ATP6V0E2, ATP6V1A,
ATP6V1B1, ATP6V1B2, ATP6V1C1, ATP6V1C2, ATP6V1D, ATP6V1E1, ATP6V1F, ATP6V1G1, ATP6V1G2, ATP6V1H, ATP7A, ATP7B, ATP8A1, ATP8A2, ATP8B1, ATP8B2, ATP8B3, ATP8B5P, ATP9A, ATP9B, ATPAF1, ATPAF2, ATPSCKMT, ATR, ATRAID,
ATRIP, ATRN, ATRNL1, ATRX, ATXN1, ATXN10, ATXN1L, ATXN2, ATXN2L, ATXN3, ATXN7, ATXN7L1, ATXN7L2, ATXN7L3, ATXN7L3B, AUH, AUNIP, AUP1, AURKA, AURKAIP1, AURKB, AUTS2, AVEN, AVIL, AVL9,
AVP, AVPI1, AVPR1A, AVPR1B, AVPR2, AWAT1, AXDND1, AXIN1, AXL, AZI2, AZIN1, AZIN2, B2M, B3GALNT2, B3GALT1, B3GALT2, B3GALT4, B3GALT5, B3GALT5-AS1, B3GALT6, B3GAT1, B3GAT2, B3GAT3, B3GLCT, B3GNT1,
B3GNT2, B3GNT3, B3GNT4, B3GNT5, B3GNT6, B3GNT7, B3GNT8, B3GNT9, B4GALNT1, B4GALNT4, B4GALT1, B4GALT2, B4GALT3, B4GALT4, B4GALT5, B4GALT6, B4GALT7, B9D1, B9D2, BABAM1, BABAM2, BACC1, BACE1, BACE2, BACH1,
BACH2, BAD, BAG1, BAG2, BAG3, BAG4, BAG5, BAGE, BAGE2, BAGE3, BAGE4, BAGE5, BAHCC1, BAHD1, BAIAP2, BAIAP2L1, BAIAP2L2, BAIAP3, BAK1, BAMBI, BANF1, BANK1, BANP, BAP1, BARD1,
BARHL1, BARHL2, BARX1, BARX2, BASP1, BASP1-AS1, BATF2, BATF3, BAX, BAZ1A, BAZ1B, BAZ2A, BAZ2B, BBIP1, BBLN, BBOF1, BBS1, BBS10, BBS12, BBS2, BBS4, BBS5, BBS7, BBS9, BBX,
BCAM, BCAN, BCAP29, BCAP31, BCAR3, BCAS2, BCAS3, BCAS4, BCAT1, BCAT2, BCCIP, BCDIN3D, BCHE, BCKDHA, BCKDHB, BCKDK, BCL10, BCL11A, BCL11B, BCL2, BCL2A1, BCL2L1, BCL2L11, BCL2L12, BCL2L13,
BCL2L15, BCL2L2, BCL2L2-PABPN1, BCL3, BCL6, BCL6B, BCL7A, BCL7B, BCL7C, BCL9, BCL9L, BCLAF1, BCO2, BCOR, BCRP3, BCS1L, BDH1, BDH2, BDKRB2, BDNF, BDNF-AS, BDP1, BEAN1, BECN1, BEGAIN,
BEND3, BEND4, BEND5, BEND6, BEND7, BEST1, BEST4, BET1, BET1L, BEX1, BEX2, BEX3, BEX4, BFAR, BGLAP, BHLHE22, BHLHE40, BHLHE41, BICC1, BICD1, BICD2, BICDL1, BICDL2, BICDL3P, BICRA,
BICRAL, BID, BIK, BIN1, BIN3, BIRC2, BIRC3, BIRC5, BIRC6, BIRC7, BIVM, BKGD, BLCAP, BLK, BLM, BLMH, BLNK, BLOC1S1, BLOC1S1-RDH5, BLOC1S2, BLOC1S3, BLOC1S4, BLOC1S5, BLOC1S5-TXNDC5, BLOC1S6,
BLTP2, BLVRA, BLVRB, BLZF1, BMAL1, BMAL2, BMERB1, BMF, BMI1, BMP1, BMP10, BMP2, BMP2K, BMP3, BMP6, BMP8A, BMP8B, BMPER, BMPR1A, BMPR1B, BMPR2, BMS1, BMS1P4, BNC1, BNC2,
BNIP1, BNIP2, BNIP3, BNIP3L, BNIP5, BOC, BOD1, BOD1L1, BOK, BOK-AS1, BOLA1, BOLA3, BOLA3-DT, BOP1, BORA, BORCS5, BORCS6, BORCS7, BORCS7-ASMT, BORCS8, BORCS8-MEF2B, BPGM, BPHL, BPIFA4P, BPNT1,
BPNT2, BPTF, BRAF, BRAP, BRAT1, BRCA1, BRCA2, BRCC3, BRD1, BRD10, BRD3, BRD3OS, BRD4, BRD7, BRD8, BRD9, BRF1, BRF2, BRI3, BRI3BP, BRICD5, BRINP1, BRINP2, BRINP3, BRIP1,
BRIX1, BRK1, BRME1, BRMS1, BRMS1L, BROX, BRPF1, BRPF3, BRS3, BRSK2, BRWD1, BRWD1-AS1, BRWD3, BSCL2, BSDC1, BSG, BSN, BSN-DT, BSND, BSPRY, BST2, BSX, BTAF1, BTBD1, BTBD10,
BTBD17, BTBD19, BTBD2, BTBD3, BTBD7, BTBD8, BTBD9, BTC, BTD, BTF3, BTF3L4, BTG1, BTG2, BTG3, BTK, BTN1A1, BTN2A1, BTN2A2, BTN2A3P, BTN3A1, BTN3A2, BTNL8, BTRC, BUB1, BUB1B,
BUB3, BUD13, BUD31, BYSL, BZW1, BZW2, C10orf55, C10orf67, C10orf71, C10orf88, C10orf95, C11orf16, C11orf21, C11orf24, C11ORF48, C11orf52, C11orf58, C11orf65, C11orf68, C11orf71, C11orf87, C11orf91, C11orf96, C12orf42, C12orf43,
C12orf57, C12orf60, C12orf71, C12orf75, C14orf119, C14orf132, C14orf39, C15orf40, C15orf61, C16orf46, C16orf86, C16orf89, C16orf95, C17orf100, C17orf107, C17orf58, C17orf67, C17orf75, C18ORF21, C18orf32, C18orf54, C19orf12, C19orf25, C19orf33, C19orf44,
C19orf47, C19orf48P, C19orf53, C19orf73, C19orf81, C1D, C1GALT1, C1GALT1C1, C1orf105, C1orf115, C1orf116, C1orf122, C1orf159, C1orf162, C1orf174, C1orf198, C1orf21, C1orf210, C1orf216, C1orf220, C1orf226, C1orf35, C1orf50, C1orf52, C1orf53,
C1orf54, C1orf56, C1orf74, C1orf87, C1orf94, C1QBP, C1QL1, C1QL3, C1QL4, C1QTNF1, C1QTNF2, C1QTNF3, C1QTNF4, C1QTNF5, C1QTNF6, C1QTNF7, C1QTNF9, C1QTNF9B, C1R, C1RL, C1RL-AS1, C20orf141, C20orf144, C20orf202, C20orf203,
C20orf204, C20orf96, C21orf58, C21orf91, C22orf15, C22orf23, C22orf39, C2CD2, C2CD2L, C2CD3, C2CD4A, C2CD4C, C2CD4D, C2CD5, C2orf15, C2orf42, C2orf68, C2orf69, C2orf76, C3, C3AR1, C3orf18, C3orf38, C3orf52, C3orf70,
C3orf80, C4orf33, C4orf36, C4orf46, C5AR1, C5AR2, C5orf15, C5orf22, C5orf24, C5orf34, C5orf63, C6orf118, C6orf120, C6orf132, C6orf141, C6orf163, C6orf52, C6orf58, C6orf62, C6orf89, C7orf25, C7orf33, C7orf57, C8G, C8orf33,
C8orf34, C8orf44, C8orf44-SGK3, C8orf48, C8orf58, C8orf76, C8orf82, C9orf152, C9orf163, C9orf40, C9orf43, C9orf50, C9orf72, C9orf78, C9orf85, CA1, CA10, CA11, CA12, CA13, CA14, CA2, CA3, CA5B, CA5BP1,
CA6, CA7, CA8, CA9, CAAP1, CAB39, CAB39L, CABIN1, CABLES1, CABLES2, CABP1, CABP4, CABYR, CACFD1, CACHD1, CACNA1A, CACNA1B, CACNA1C, CACNA1D, CACNA1E, CACNA1F, CACNA1G, CACNA1S, CACNA2D1, CACNA2D2,
CACNA2D3, CACNA2D4, CACNB1, CACNB2, CACNB3, CACNB4, CACNG2, CACNG3, CACNG4, CACNG5, CACNG7, CACNG8, CACTIN, CACTIN-AS1, CACUL1, CACYBP, CAD, CADM1, CADM2, CADM3, CADM4, CADPS, CADPS2, CAGE1, CAHM,
CALB1, CALCA, CALCB, CALCOCO1, CALCOCO2, CALCR, CALD1, CALHM3, CALM1, CALM2, CALM3, CALML4, CALML6, CALN1, CALR, CALR3, CALU, CALY, CAMK1, CAMK1D, CAMK2B, CAMK2D, CAMK2G, CAMK2N1, CAMK2N2,
CAMK4, CAMKK1, CAMKK2, CAMKMT, CAMKV, CAMLG, CAMSAP1, CAMSAP2, CAMTA1, CAMTA2, CAND1, CAND2, CANT1, CANX, CAP1, CAP2, CAPG, CAPN1, CAPN10, CAPN12, CAPN13, CAPN14, CAPN15, CAPN2, CAPN3,
CAPN5, CAPN7, CAPN8, CAPN9, CAPNS1, CAPNS2, CAPRIN1, CAPRIN2, CAPS2, CAPSL, CAPZA1, CAPZA2, CAPZB, CARD10, CARD11, CARD19, CARD6, CARD8, CARD8-AS1, CARD9, CARF, CARHSP1, CARINH, CARM1, CARMIL1,
CARMIL3, CARMN, CARNMT1, CARNS1, CARS1, CARS2, CARTPT, CASC15, CASC2, CASC3, CASD1, CASK, CASKIN1, CASKIN2, CASP10, CASP12, CASP2, CASP3, CASP4, CASP6, CASP7, CASP8, CASP8AP2, CASP9, CASQ2,
CASR, CASS4, CAST, CASTOR1, CASTOR3P, CASZ1, CAT, CATIP, CATSPER1, CATSPER2P1, CATSPER4, CATSPERD, CATSPERG, CAV1, CAV2, CAVIN3, CBARP, CBFA2T2, CBFA2T3, CBFB, CBL, CBLB, CBLIF, CBLL1, CBLN1,
CBLN3, CBR1, CBR3, CBR4, CBS, CBX1, CBX2, CBX3, CBX3P2, CBX4, CBX5, CBX6, CBX7, CBX8, CBY1, CBY3, CC2D1A, CC2D1B, CC2D2A, CC2D2B, CCAR1, CCAR2, CCBE1, CCDC102B, CCDC106,
CCDC107, CCDC110, CCDC112, CCDC117, CCDC12, CCDC120, CCDC121, CCDC122, CCDC124, CCDC126, CCDC127, CCDC13, CCDC134, CCDC136, CCDC137, CCDC138, CCDC14, CCDC140, CCDC142, CCDC146, CCDC148, CCDC15, CCDC150, CCDC152, CCDC157,
CCDC159, CCDC160, CCDC163, CCDC167, CCDC169, CCDC169-SOHLH2, CCDC170, CCDC171, CCDC174, CCDC175, CCDC177, CCDC18, CCDC180, CCDC181, CCDC184, CCDC185, CCDC186, CCDC191, CCDC196, CCDC22, CCDC24, CCDC25, CCDC28A, CCDC28B, CCDC32,
CCDC34, CCDC38, CCDC39, CCDC40, CCDC42, CCDC43, CCDC47, CCDC50, CCDC51, CCDC57, CCDC59, CCDC6, CCDC60, CCDC61, CCDC62, CCDC66, CCDC69, CCDC7, CCDC70, CCDC71, CCDC71L, CCDC73, CCDC74A, CCDC77, CCDC78,
CCDC8, CCDC81, CCDC82, CCDC83, CCDC85A, CCDC85B, CCDC85C, CCDC86, CCDC87, CCDC88A, CCDC88B, CCDC88C, CCDC89, CCDC9, CCDC90B, CCDC92, CCDC93, CCDC97, CCDC9B, CCKAR, CCKBR, CCL11, CCL13, CCL14, CCL2,
CCL22, CCL24, CCL25, CCM2, CCM2L, CCN1, CCN2, CCN3, CCNA1, CCNA2, CCNB1, CCNB1IP1, CCNB2, CCNC, CCND1, CCND2, CCND3, CCNDBP1, CCNE1, CCNE2, CCNF, CCNG1, CCNG2, CCNH, CCNI,
CCNJ, CCNJL, CCNK, CCNL1, CCNL2, CCNO, CCNP, CCNQ, CCNT1, CCNT2, CCNYL1, CCP110, CCPG1, CCR1, CCR10, CCR3, CCR4, CCR7, CCR8, CCR9, CCRL2, CCS, CCSAP, CCSER1, CCSER2,
CCT2, CCT3, CCT4, CCT5, CCT6A, CCT6A2P, CCT6A3P, CCT6B, CCT7, CCT8, CCT8L2, CCZ1B, CD109, CD151, CD160, CD164, CD164L2, CD177, CD1D, CD2, CD200, CD207, CD22, CD24, CD244,
CD247, CD27, CD274, CD276, CD2AP, CD2BP2, CD300A, CD300C, CD300LB, CD300LD, CD302, CD320, CD33, CD37, CD38, CD3D, CD3G, CD4, CD40, CD40LG, CD44, CD46, CD47, CD52, CD55,
CD58, CD59, CD63, CD68, CD69, CD70, CD72, CD79A, CD79B, CD81, CD82, CD83, CD8A, CD9, CD99L2, CD99P1, CDADC1, CDAN1, CDC123, CDC14A, CDC14B, CDC16, CDC20, CDC20B, CDC23,
CDC25A, CDC25B, CDC25C, CDC26, CDC27, CDC34, CDC37, CDC37L1, CDC40, CDC42, CDC42BPA, CDC42BPB, CDC42BPG, CDC42EP1, CDC42EP2, CDC42EP3, CDC42EP4, CDC42SE1, CDC42SE2, CDC45, CDC5L, CDC6, CDC7, CDC73, CDCA2,
CDCA3, CDCA4, CDCA5, CDCA7, CDCA7L, CDCA8, CDCP1, CDCP2, CDH1, CDH11, CDH12, CDH13, CDH15, CDH16, CDH18, CDH2, CDH23, CDH24, CDH26, CDH3, CDH4, CDH6, CDH7, CDH8, CDH9,
CDHR1, CDHR2, CDHR3, CDHR4, CDIN1, CDIP1, CDIPT, CDK1, CDK10, CDK11A, CDK11B, CDK12, CDK13, CDK16, CDK17, CDK18, CDK19, CDK2, CDK20, CDK2AP1, CDK2AP2, CDK4, CDK5, CDK5R1, CDK5R2,
CDK5RAP1, CDK5RAP2, CDK5RAP3, CDK6, CDK7, CDK8, CDK9, CDKAL1, CDKL1, CDKL2, CDKL3, CDKL5, CDKN1B, CDKN1C, CDKN2A, CDKN2AIP, CDKN2B, CDKN2B-AS1, CDKN2C, CDKN2D, CDKN3, CDNF, CDO1, CDON, CDPF1,
CDR1, CDR2, CDR2L, CDS1, CDS2, CDT1, CDV3, CDX2, CDYL2, CEACAM19, CEACAM21, CEACAM8, CEBPB, CEBPD, CEBPE, CEBPG, CEBPZ, CECR2, CECR3, CECR7, CELA1, CELA2A, CELF1, CELF3, CELF4,
CELF5, CELF6, CELSR2, CELSR3, CEMIP, CEMP1, CENATAC, CENPA, CENPB, CENPBD1P, CENPC, CENPE, CENPF, CENPH, CENPI, CENPK, CENPL, CENPM, CENPN, CENPO, CENPP, CENPQ, CENPS, CENPS-CORT, CENPT,
CENPU, CENPV, CENPW, CEP104, CEP112, CEP120, CEP126, CEP128, CEP131, CEP135, CEP15, CEP152, CEP162, CEP164, CEP170, CEP170B, CEP19, CEP192, CEP20, CEP250, CEP290, CEP295, CEP350, CEP41, CEP43,
CEP44, CEP55, CEP57, CEP57L1, CEP63, CEP68, CEP70, CEP72, CEP76, CEP78, CEP83, CEP85, CEP85L, CEP89, CEP95, CEP97, CEPT1, CER1, CERCAM, CERK, CERKL, CERS1, CERS2, CERS4, CERS5,
CERS6, CERT1, CES2, CES3, CETN1, CETN2, CETN3, CETN4P, CFAP107, CFAP119, CFAP126, CFAP144, CFAP157, CFAP161, CFAP184, CFAP20, CFAP206, CFAP20DC, CFAP210, CFAP221, CFAP263, CFAP276, CFAP298, CFAP299, CFAP300,
CFAP36, CFAP410, CFAP418, CFAP43, CFAP44, CFAP45, CFAP47, CFAP52, CFAP53, CFAP57, CFAP58, CFAP61, CFAP65, CFAP68, CFAP69, CFAP70, CFAP73, CFAP74, CFAP77, CFAP90, CFAP91, CFAP92, CFAP95, CFAP96, CFAP97,
CFAP97D1, CFD, CFDP1, CFH, CFHR4, CFL1, CFL1P1, CFL2, CFLAR, CFLAR-AS1, CFP, CFTR, CGAS, CGB7, CGGBP1, CGN, CGNL1, CGREF1, CGRRF1, CH25H, CHAC1, CHAC2, CHAD, CHAF1A, CHAF1B,
CHAMP1, CHAT, CHCHD1, CHCHD10, CHCHD2, CHCHD3, CHCHD4, CHCHD5, CHCHD6, CHCHD7, CHCT1, CHD1, CHD1L, CHD2, CHD3, CHD4, CHD5, CHD6, CHD7, CHD8, CHD9, CHDH, CHEK1, CHEK2, CHEK2P2,
CHERP, CHFR, CHGA, CHGB, CHIC1, CHIC2, CHID1, CHKA, CHKB, CHKB-CPT1B, CHL1, CHLSN, CHM, CHML, CHMP1A, CHMP1B, CHMP2A, CHMP2B, CHMP3, CHMP4A, CHMP4B, CHMP4C, CHMP5, CHMP6, CHMP7,
CHN1, CHN2, CHODL, CHORDC1, CHP1, CHP2, CHPF, CHPF2, CHPT1, CHRAC1, CHRD, CHRDL1, CHRDL2, CHRM1, CHRM2, CHRM4, CHRM5, CHRNA2, CHRNA3, CHRNA4, CHRNA5, CHRNA7, CHRNB1, CHRNB2, CHRNB4,
CHRNE, CHRNG, CHST10, CHST11, CHST12, CHST14, CHST15, CHST2, CHST3, CHST4, CHST5, CHST6, CHST7, CHST9, CHSY1, CHSY3, CHTF18, CHTF8, CHTOP, CHUK, CHURC1, CHURC1-FNTB, CIAO1, CIAO2A, CIAO2B,
CIAO3, CIAPIN1, CIART, CIB1, CIB2, CIB4, CIBAR1, CIBAR1-DT, CIBAR2, CIC, CIDEA, CIDEB, CIDEC, CIDECP1, CILK1, CILP, CIMAP1A, CIMAP1C, CIMAP3, CIMIP1, CIMIP2A, CIMIP5, CIMIP6, CINP, CIP2A,
CIPC, CIRBP, CIRBP-AS1, CIROZ, CIRSR, CISD1, CISD2, CISD3, CISH, CIT, CITED1, CITED2, CITED4, CIZ1, CKAP2, CKAP2L, CKAP4, CKAP5, CKB, CKLF, CKLF-CMTM1, CKM, CKMT2, CKS1B, CKS2,
CLASP1, CLASP2, CLASRP, CLBA1, CLCA1, CLCA2, CLCC1, CLCF1, CLCN1, CLCN2, CLCN3, CLCN4, CLCN5, CLCN6, CLCN7, CLCNKB, CLDN1, CLDN12, CLDN14, CLDN15, CLDN17, CLDN18, CLDN19, CLDN23, CLDN3,
CLDN4, CLDN6, CLDN7, CLDN8, CLDN9, CLDND1, CLDND2, CLEC11A, CLEC14A, CLEC16A, CLEC2L, CLEC4F, CLEC5A, CLECL1, CLGN, CLHC1, CLIC2, CLIC3, CLIC4, CLIC6, CLINT1, CLIP1, CLIP2, CLIP3, CLIP4,
CLK1, CLK2, CLK4, CLLU1-AS1, CLMB, CLMN, CLMP, CLN3, CLN5, CLN6, CLN8, CLNS1A, CLOCK, CLP1, CLPB, CLPP, CLPS, CLPTM1, CLPTM1L, CLPX, CLSPN, CLSTN1, CLSTN2, CLSTN3, CLTA,
CLTB, CLTC, CLTCL1, CLU, CLUH, CLUHP3, CLUL1, CLVS1, CLVS2, CLXN, CLYBL, CMAHP, CMAS, CMBL, CMC1, CMC2, CMC4, CMKLR1, CMPK1, CMPK2, CMSS1, CMTM1, CMTM2, CMTM3, CMTM4,
CMTM6, CMTM7, CMTM8, CMTR1, CMTR2, CMYA5, CNBD2, CNBP, CNDP2, CNEP1R1, CNGA1, CNGA2, CNGA3, CNIH1, CNIH2, CNIH3, CNIH4, CNKSR1, CNKSR2, CNKSR3, CNMD, CNN1, CNN2, CNN3, CNNM2,
CNNM3, CNNM4, CNOT1, CNOT10, CNOT11, CNOT2, CNOT3, CNOT4, CNOT6, CNOT6L, CNOT7, CNOT8, CNP, CNPPD1, CNPY1, CNPY2, CNPY3, CNPY4, CNRIP1, CNST, CNTD1, CNTF, CNTFR, CNTLN, CNTN1,
CNTN2, CNTN4, CNTN5, CNTNAP1, CNTNAP2, CNTNAP5, CNTROB, COA1, COA3, COA4, COA5, COA6, COA7, COA8, COASY, COBL, COBLL1, COCH, COG1, COG2, COG3, COG4, COG5, COG6, COG7,
COG8, COIL, COL10A1, COL11A1, COL12A1, COL13A1, COL14A1, COL15A1, COL16A1, COL18A1, COL18A1-AS1, COL19A1, COL1A1, COL1A2, COL20A1, COL21A1, COL22A1, COL23A1, COL24A1, COL25A1, COL26A1, COL27A1, COL2A1, COL4A1, COL4A2,
COL4A3, COL4A4, COL4A5, COL4A6, COL5A1, COL5A2, COL5A3, COL6A1, COL6A2, COL6A4P1, COL6A5, COL7A1, COL8A1, COL8A2, COL9A2, COL9A3, COLCA1, COLEC12, COLGALT1, COLGALT2, COLQ, COMMD1, COMMD10, COMMD2, COMMD3,
COMMD3-BMI1, COMMD4, COMMD5, COMMD6, COMMD7, COMMD8, COMMD9, COMP, COMTD1, COPA, COPB1, COPB2, COPE, COPG1, COPG2, COPRS, COPS2, COPS3, COPS4, COPS5, COPS6, COPS7A, COPS7B, COPS8, COPS9,
COPZ1, COPZ2, COQ10A, COQ10B, COQ2, COQ3, COQ4, COQ5, COQ6, COQ7, COQ8A, COQ8B, COQ9, CORIN, CORO1A, CORO1B, CORO1C, CORO2A, CORO2B, CORO6, CORO7, CORO7-PAM16, COTL1, COX10, COX11

Set: SAP30
Sin3A-associated protein, 30kDa. Histone acetylation plays a key role in the regulation of eukaryotic gene expression. Histone acetylation and deacetylation are catalyzed by multisubunit complexes. The protein encoded by this gene is a component of the histone deacetylase complex, which includes SIN3, SAP18, HDAC1, HDAC2, RbAp46, RbAp48, and other polypeptides. This complex is active in deacetylating core histone octamers, but inactive in deacetylating nucleosomal histones. A pseudogene of this gene is located on chromosome 3. [provided by RefSeq, Jul 2008] (NCBI Entrez Gene Database, 8819)
Link: http://www.ncbi.nlm.nih.gov/gene/8819
